GO term: bipolar cell growth
Species: Candida parapsilosis CDC317
Database: Gene Ontology annotations
Description: The process in which a cell irreversibly increases in size along one axis through simultaneous polarized growth from opposite ends of a cell, resulting in morphogenesis of the cell.
Identifier: GO:0042815
Parent terms: is a unidimensional cell growth
Aspect: biological process
Evidence codes: IEA electronic annotation

Genes annotated directly (1):
- ACF2 (Acf2p): acts upstream of or within, IEA
